decreased skin turgor
Mus musculus, Mouse Genome Informatics, Mammalian Phenotype annotations of single-gene genotypes

reduced ability of the skin to resist deformation; influential factors include dehydration and age

Identifier: MP:0003653
Synonyms: poor skin turgor; poor turgor; reduced skin turgor
Parent terms: is a abnormal skin turgor

Genes whose perturbation gives this phenotype (5):
- Enpp1 (ectonucleotide pyrophosphatase/phosphodiesterase 1): Enpp1<tm1Gdg>/Enpp1<tm1Gdg>
- Gba1 (glucosylceramidase beta 1): Gba1<tm2Rlp>/Gba1<tm2Rlp> PMID:9482915
- Kcnj1 (potassium inwardly-rectifying channel, subfamily J, member 1): Kcnj1<tm1Ges>/Kcnj1<tm1Ges> PMID:12122007
- Rap1gds1 (RAP1, GTP-GDP dissociation stimulator 1): Rap1gds1<tm1Ytk>/Rap1gds1<tm1Ytk> PMID:10793158
- Slc12a1 (solute carrier family 12, member 1): Slc12a1<tm1Tkh>/Slc12a1<tm1Tkh> PMID:10779555
